# 8-oxo-7,8-dihydrodeoxyguanosine triphosphate pyrophosphatase activity

Organism: Saccharomyces cerevisiae S288C
Source: Gene Ontology annotations
Aspect: molecular function
Evidence codes: EXP inferred from experiment; IEA electronic annotation

Catalysis of the reaction: 8-oxo-7,8-dihydrodeoxyguanosine-triphosphate (8-oxo-dGTP) + H2O = 8-oxo-7,8-dihydrodeoxyguanosine phosphate (8-oxo-dGMP) + diphosphate. 8-oxo-dGTP is the oxidised form of the free guanine nucleotide and can act as a potent mutagenic substrate for DNA synthesis causing transversion mutations. 8-oxo-dGTPase hydrolyses 8-oxo-dGTP to its monophosphate form to prevent the misincorporation of 8-oxo-dGTP into cellular DNA.

Genes annotated directly (1):
- PCD1 (8-oxo-dGTP diphosphatase): enables, EXP PMID:15475388; IEA

Identifier: GO:0035539
Synonyms: 8-oxo-7,8-dihydro-2'-deoxyguanosine 5'-triphosphate pyrophosphohydrolase activity; 8-oxo-7,8-dihydro-deoxyguanosine triphosphate pyrophosphatase activity; 8-oxo-7,8-dihydrodeoxyguanosine triphosphatase activity; 8-oxo-dGTP pyrophosphohydrolase activity; 8-oxo-dGTPase activity
Parent terms: is a nucleoside triphosphate diphosphatase activity
